histone dopaminyltransferase activity
Homo sapiens, Gene Ontology annotations

Catalysis of the reaction: dopamine + L-glutaminyl-[histone] = 5-dopaminyl-L-glutamyl-[histone] + NH4+.

Identifier: GO:0120297
Parent terms: is a peptide dopaminyltransferase activity; is a histone modifying activity
Aspect: molecular function
Evidence codes: IDA direct assay

Genes annotated directly (1):
- TGM2 (transglutaminase 2): enables, IDA (part of transcription initiation-coupled chromatin remodeling; part of positive regulation of transcription by RNA polymerase II) PMID:32273471
